# abnormal Leydig cell morphology

Organism: Rattus norvegicus
Source: Rat Genome Database, Mammalian Phenotype annotations

any structural anomaly of the interstitial cells that are found adjacent to the seminiferous tubules in the testicle and produce testosterone in the presence of luteinizing hormone (LH); Leydig cells are polyhedral in shape, display a large prominent nucleus, an eosinophilic cytoplasm and numerous lipid-filled vesicles

Genes whose perturbation gives this phenotype (1):
- Wwox (WW domain-containing oxidoreductase): PMID:19500159; PMID:18676360; PMID:17803050

Further genes annotated to more specific terms (1):
Dhh

Identifier: MP:0002786
Parent terms: is a abnormal testis interstitial tissue morphology
Child terms with annotated genes: abnormal Leydig cell differentiation (1)
